# myocardium

Organism: Homo sapiens
Source: miEAA, TissueAtlas mature

microRNAs (869):
hsa-miR-4697-5p hsa-miR-520c-3p hsa-miR-638 hsa-miR-2277-3p hsa-miR-610 hsa-miR-4508 hsa-miR-520b-3p hsa-miR-1267 hsa-miR-4723-3p hsa-miR-660-5p hsa-miR-135a-3p hsa-miR-548aj-3p hsa-miR-5196-3p hsa-miR-613 hsa-miR-662 hsa-miR-659-3p hsa-miR-3130-3p hsa-miR-195-3p hsa-miR-4769-5p hsa-miR-542-5p hsa-miR-3187-3p hsa-miR-4312 hsa-miR-4497 hsa-miR-622 hsa-miR-3926
hsa-miR-4428 hsa-miR-500a-5p hsa-miR-3663-3p hsa-miR-223-3p hsa-miR-937-5p hsa-miR-3621 hsa-miR-3937 hsa-miR-4538 hsa-miR-631 hsa-miR-767-3p hsa-miR-2114-3p hsa-miR-518a-5p hsa-miR-574-5p hsa-miR-30a-3p hsa-miR-3132 hsa-miR-92a-3p hsa-miR-3150b-5p hsa-miR-4758-3p hsa-miR-23a-5p hsa-miR-548am-5p hsa-miR-4788 hsa-miR-320a-3p hsa-miR-654-5p hsa-miR-1914-3p hsa-miR-519e-5p
hsa-miR-3667-5p hsa-miR-28-3p hsa-miR-455-5p hsa-miR-4446-3p hsa-miR-6509-5p hsa-miR-4746-3p hsa-miR-4636 hsa-miR-4514 hsa-miR-4749-3p hsa-miR-1301-3p hsa-miR-130a-3p hsa-miR-449b-3p hsa-miR-4726-5p hsa-miR-545-3p hsa-miR-199a-3p hsa-miR-4526 hsa-miR-4707-3p hsa-miR-3180-5p hsa-miR-4714-5p hsa-miR-1268b hsa-miR-338-5p hsa-miR-4530 hsa-miR-345-5p hsa-miR-3616-3p hsa-miR-5708
hsa-miR-1236-5p hsa-miR-373-3p hsa-miR-5685 hsa-miR-3663-5p hsa-miR-4436b-5p hsa-miR-4470 hsa-miR-518c-5p hsa-miR-1180-3p hsa-miR-4290 hsa-miR-614 hsa-let-7c-5p hsa-miR-3202 hsa-miR-493-3p hsa-miR-144-5p hsa-miR-4462 hsa-miR-4768-3p hsa-miR-664b-3p hsa-miR-4271 hsa-miR-550a-3-5p hsa-miR-3135b hsa-miR-4727-3p hsa-miR-202-3p hsa-miR-4451 hsa-miR-548x-3p hsa-miR-1229-5p
hsa-miR-1285-3p hsa-miR-378j hsa-miR-6515-3p hsa-miR-211-3p hsa-miR-181c-5p hsa-let-7g-5p hsa-miR-642a-3p hsa-miR-4306 hsa-miR-769-5p hsa-miR-30d-3p hsa-miR-514b-5p hsa-miR-5093 hsa-miR-6507-3p hsa-miR-4468 hsa-miR-4433a-3p hsa-miR-337-5p hsa-miR-1910-5p hsa-miR-629-3p hsa-miR-27a-3p hsa-miR-432-5p hsa-miR-18b-3p hsa-miR-187-5p hsa-miR-378b hsa-miR-598-3p hsa-let-7b-3p
hsa-miR-492 hsa-miR-6716-5p hsa-miR-196b-5p hsa-miR-1915-3p hsa-miR-6165 hsa-miR-495-3p hsa-miR-345-3p hsa-miR-4326 hsa-miR-3131 hsa-miR-539-5p hsa-miR-4280 hsa-miR-1208 hsa-miR-1228-3p hsa-miR-6507-5p hsa-miR-4436b-3p hsa-miR-501-5p hsa-miR-4493 hsa-miR-450a-5p hsa-miR-1185-2-3p hsa-miR-1225-5p hsa-miR-3614-5p hsa-miR-4776-5p hsa-miR-125b-2-3p hsa-miR-4721 hsa-miR-3163
hsa-miR-4324 hsa-miR-4685-5p hsa-miR-133a-3p hsa-miR-3190-3p hsa-miR-3660 hsa-miR-584-5p hsa-miR-4444 hsa-miR-10a-5p hsa-miR-30b-5p hsa-miR-1303 hsa-miR-625-3p hsa-miR-548aq-5p hsa-miR-762 hsa-miR-5585-3p hsa-miR-103a-3p hsa-miR-224-5p hsa-miR-191-3p hsa-miR-33a-5p hsa-miR-3161 hsa-miR-4633-5p hsa-miR-377-3p hsa-miR-1539 hsa-miR-483-5p hsa-miR-4717-3p hsa-miR-4793-5p
hsa-miR-3659 hsa-miR-490-3p hsa-miR-2392 hsa-miR-3177-5p hsa-miR-665 hsa-miR-4421 hsa-miR-3184-3p hsa-miR-146b-5p hsa-miR-101-3p hsa-miR-6503-3p hsa-miR-1281 hsa-miR-188-5p hsa-miR-4447 hsa-miR-132-3p hsa-let-7e-5p hsa-miR-4482-3p hsa-miR-664a-3p hsa-miR-30c-5p hsa-miR-1909-5p hsa-miR-936 hsa-miR-766-5p hsa-miR-4507 hsa-miR-4785 hsa-miR-4675 hsa-miR-526b-5p
hsa-miR-140-3p hsa-miR-3074-3p hsa-miR-1271-5p hsa-miR-4773 hsa-miR-4787-3p hsa-miR-1203 hsa-miR-4644 hsa-miR-5187-5p hsa-miR-1305 hsa-miR-17-5p hsa-miR-340-5p hsa-miR-34a-5p hsa-miR-212-3p hsa-miR-874-3p hsa-miR-4652-3p hsa-miR-324-3p hsa-miR-3162-3p hsa-miR-1306-3p hsa-miR-4707-5p hsa-miR-4422 hsa-miR-664b-5p hsa-miR-1290 hsa-miR-99b-5p hsa-miR-4664-3p hsa-miR-19b-3p
hsa-miR-452-5p hsa-miR-129-2-3p hsa-miR-10b-3p hsa-miR-3189-5p hsa-miR-1972 hsa-miR-1260b hsa-miR-6126 hsa-miR-361-5p hsa-miR-4654 hsa-miR-934 hsa-miR-1275 hsa-miR-28-5p hsa-miR-1307-3p hsa-miR-133b hsa-miR-3922-5p hsa-miR-490-5p hsa-miR-373-5p hsa-miR-4506 hsa-miR-3180-3p hsa-miR-6515-5p hsa-miR-4300 hsa-miR-4745-5p hsa-miR-6081 hsa-miR-583 hsa-miR-497-5p
hsa-miR-3689a-5p hsa-miR-3654 hsa-miR-486-3p hsa-miR-4519 hsa-miR-5587-5p hsa-miR-139-3p hsa-miR-4713-3p hsa-miR-1238-5p hsa-miR-4270 hsa-miR-4750-5p hsa-miR-5194 hsa-miR-302a-3p hsa-miR-5572 hsa-miR-30c-2-3p hsa-miR-301a-3p hsa-miR-16-5p hsa-miR-5684 hsa-miR-149-5p hsa-miR-222-3p hsa-miR-5008-3p hsa-miR-1233-5p hsa-miR-1321 hsa-miR-129-1-3p hsa-miR-4755-3p hsa-let-7a-5p
hsa-miR-194-3p hsa-miR-6132 hsa-miR-4274 hsa-miR-491-3p hsa-let-7f-1-3p hsa-miR-4486 hsa-miR-30d-5p hsa-let-7d-5p hsa-miR-328-3p hsa-miR-423-5p hsa-miR-3147 hsa-miR-4291 hsa-miR-634 hsa-miR-605-5p hsa-miR-576-5p hsa-miR-29c-3p hsa-miR-5190 hsa-miR-4261 hsa-miR-650 hsa-miR-181d-5p hsa-miR-4653-3p hsa-miR-4746-5p hsa-miR-455-3p hsa-miR-199a-5p hsa-miR-513c-5p
hsa-miR-4690-5p hsa-miR-4689 hsa-miR-5703 hsa-miR-378e hsa-miR-4769-3p hsa-miR-371a-5p hsa-miR-3137 hsa-miR-126-3p hsa-miR-4498 hsa-miR-425-3p hsa-miR-575 hsa-miR-2276-3p hsa-miR-1237-5p hsa-miR-6720-3p hsa-miR-27b-3p hsa-miR-2467-3p hsa-miR-4649-3p hsa-miR-3149 hsa-miR-150-5p hsa-miR-4317 hsa-miR-3610 hsa-miR-548q hsa-miR-299-5p hsa-miR-128-3p hsa-miR-3155b
hsa-miR-4669 hsa-miR-3173-3p hsa-miR-6500-5p hsa-miR-6089 hsa-miR-3158-3p hsa-miR-29a-3p hsa-miR-20b-5p hsa-miR-4456 hsa-miR-4730 hsa-miR-5001-5p hsa-miR-376a-3p hsa-miR-3679-5p hsa-miR-25-3p hsa-miR-4535 hsa-miR-130b-3p hsa-miR-3665 hsa-miR-1268a hsa-miR-23a-3p hsa-miR-4296 hsa-miR-770-5p hsa-miR-320e hsa-miR-122b-3p hsa-miR-4656 hsa-miR-218-5p hsa-miR-4731-3p
hsa-miR-1182 hsa-miR-6084 hsa-miR-148a-3p hsa-miR-4269 hsa-miR-548ae-3p hsa-miR-3714 hsa-miR-1285-5p hsa-miR-378a-5p hsa-miR-3162-5p hsa-miR-4657 hsa-miR-3682-3p hsa-miR-4322 hsa-miR-4659a-3p hsa-miR-421 hsa-miR-125a-3p hsa-miR-1207-3p hsa-miR-4695-5p hsa-miR-3189-3p hsa-miR-4265 hsa-miR-4784 hsa-miR-5008-5p hsa-miR-3648 hsa-miR-20a-5p hsa-miR-760 hsa-miR-338-3p
hsa-miR-494-3p hsa-miR-483-3p hsa-miR-3938 hsa-miR-203b-3p hsa-miR-518e-5p hsa-miR-374a-5p hsa-miR-151a-5p hsa-miR-4515 hsa-miR-4313 hsa-miR-3680-3p hsa-miR-4640-3p hsa-miR-640 hsa-miR-4688 hsa-miR-3138 hsa-miR-4673 hsa-miR-1183 hsa-miR-3156-5p hsa-miR-200a-5p hsa-miR-206 hsa-miR-3177-3p hsa-miR-4311 hsa-miR-652-3p hsa-miR-6512-5p hsa-miR-3689f hsa-miR-630
hsa-miR-505-3p hsa-miR-140-5p hsa-miR-151a-3p hsa-let-7i-5p hsa-miR-548ap-3p hsa-miR-1236-3p hsa-miR-5006-5p hsa-miR-186-5p hsa-miR-3911 hsa-miR-6510-5p hsa-miR-4700-3p hsa-miR-4634 hsa-miR-6722-3p hsa-miR-3917 hsa-miR-1471 hsa-miR-4433a-5p hsa-miR-454-3p hsa-miR-1307-5p hsa-miR-4638-5p hsa-miR-671-5p hsa-miR-1296-5p hsa-miR-134-5p hsa-miR-6131 hsa-miR-320d hsa-miR-378g
hsa-miR-454-5p hsa-miR-23b-3p hsa-miR-1973 hsa-miR-21-5p hsa-miR-10b-5p hsa-miR-378a-3p hsa-miR-139-5p hsa-miR-4646-5p hsa-miR-3141 hsa-let-7b-5p hsa-miR-1202 hsa-miR-4701-5p hsa-miR-296-5p hsa-miR-4430 hsa-miR-4458 hsa-miR-4499 hsa-miR-29a-5p hsa-miR-4695-3p hsa-miR-4455 hsa-miR-6508-5p hsa-miR-4489 hsa-miR-3195 hsa-miR-337-3p hsa-miR-3186-3p hsa-miR-3934-5p
hsa-miR-939-3p hsa-miR-378f hsa-miR-100-5p hsa-miR-99a-5p hsa-miR-4260 hsa-miR-200b-5p hsa-miR-548d-5p hsa-miR-146a-5p hsa-miR-451b hsa-miR-4668-5p hsa-miR-4676-5p hsa-miR-3675-3p hsa-miR-1228-5p hsa-miR-3934-3p hsa-miR-940 hsa-miR-4476 hsa-miR-197-5p hsa-miR-6125 hsa-miR-4732-5p hsa-miR-6511b-3p hsa-miR-6124 hsa-miR-3617-5p hsa-miR-3935 hsa-miR-4481 hsa-miR-4740-5p
hsa-miR-4284 hsa-miR-221-3p hsa-miR-4465 hsa-miR-550b-2-5p hsa-miR-4741 hsa-miR-4522 hsa-miR-106b-5p hsa-miR-885-5p hsa-miR-550a-5p hsa-miR-4310 hsa-miR-3155a hsa-miR-4734 hsa-miR-548y hsa-miR-6724-5p hsa-miR-142-5p hsa-miR-484 hsa-miR-365a-3p hsa-miR-24-1-5p hsa-miR-4667-3p hsa-miR-193b-5p hsa-miR-1250-5p hsa-miR-663a hsa-miR-548c-3p hsa-miR-5100 hsa-miR-485-3p
hsa-miR-4655-3p hsa-miR-193a-3p hsa-miR-4646-3p hsa-miR-3121-3p hsa-miR-342-3p hsa-miR-1587 hsa-miR-1234-3p hsa-miR-193b-3p hsa-miR-526b-3p hsa-miR-30e-5p hsa-miR-3945 hsa-miR-6133 hsa-miR-601 hsa-miR-155-5p hsa-miR-4488 hsa-miR-5189-5p hsa-miR-4651 hsa-miR-590-5p hsa-miR-4748 hsa-miR-766-3p hsa-miR-4531 hsa-miR-5195-3p hsa-miR-4753-5p hsa-miR-1260a hsa-miR-6717-5p
hsa-miR-6500-3p hsa-miR-4516 hsa-miR-4767 hsa-miR-330-3p hsa-miR-3190-5p hsa-miR-214-3p hsa-miR-15a-5p hsa-miR-1-3p hsa-miR-551b-5p hsa-miR-320c hsa-miR-4440 hsa-miR-1255b-5p hsa-miR-4429 hsa-miR-127-3p hsa-miR-3907 hsa-miR-769-3p hsa-miR-4478 hsa-miR-6076 hsa-miR-520e-3p hsa-miR-3652 hsa-miR-2861 hsa-miR-4450 hsa-miR-4793-3p hsa-miR-765 hsa-miR-1247-3p
hsa-miR-93-5p hsa-miR-4648 hsa-miR-4485-3p hsa-miR-4698 hsa-miR-3064-5p hsa-miR-423-3p hsa-miR-6069 hsa-let-7f-5p hsa-miR-4716-3p hsa-miR-3154 hsa-miR-371b-5p hsa-miR-219a-5p hsa-miR-4778-5p hsa-miR-2117 hsa-miR-3960 hsa-miR-516a-5p hsa-miR-449c-3p hsa-miR-34c-3p hsa-miR-181a-5p hsa-miR-1266-5p hsa-miR-1238-3p hsa-miR-6075 hsa-miR-499a-5p hsa-miR-6134 hsa-miR-7-5p
hsa-miR-652-5p hsa-miR-4725-3p hsa-miR-5090 hsa-miR-5195-5p hsa-miR-1227-5p hsa-miR-4666b hsa-miR-602 hsa-miR-4418 hsa-miR-4728-3p hsa-miR-4674 hsa-miR-4655-5p hsa-miR-542-3p hsa-miR-4665-5p hsa-miR-1299 hsa-miR-548ai hsa-miR-138-2-3p hsa-miR-6085 hsa-miR-23c hsa-miR-1470 hsa-miR-95-3p hsa-miR-1273c hsa-miR-197-3p hsa-miR-143-5p hsa-miR-4743-5p hsa-miR-3622b-5p
hsa-miR-3940-5p hsa-miR-4443 hsa-miR-6130 hsa-miR-129-5p hsa-miR-204-3p hsa-miR-15b-5p hsa-miR-4786-3p hsa-miR-654-3p hsa-miR-4466 hsa-miR-642b-3p hsa-miR-4259 hsa-miR-5581-5p hsa-miR-335-5p hsa-miR-758-5p hsa-miR-424-3p hsa-miR-331-3p hsa-miR-595 hsa-miR-2116-3p hsa-miR-6068 hsa-miR-615-3p hsa-miR-937-3p hsa-miR-1237-3p hsa-miR-3619-5p hsa-miR-4449 hsa-miR-516b-5p
hsa-miR-513b-5p hsa-miR-192-5p hsa-miR-1825 hsa-miR-32-5p hsa-miR-5010-3p hsa-miR-22-3p hsa-miR-361-3p hsa-miR-6511a-3p hsa-miR-1224-5p hsa-miR-4286 hsa-miR-320b hsa-miR-3646 hsa-miR-4267 hsa-miR-6088 hsa-miR-670-5p hsa-miR-152-3p hsa-miR-636 hsa-miR-425-5p hsa-miR-4737 hsa-miR-1288-3p hsa-miR-4715-5p hsa-miR-4483 hsa-miR-20a-3p hsa-miR-148b-3p hsa-miR-3944-5p
hsa-miR-1304-3p hsa-miR-5739 hsa-miR-548f-3p hsa-miR-451a hsa-miR-3918 hsa-miR-3187-5p hsa-miR-4725-5p hsa-miR-4303 hsa-miR-4496 hsa-miR-4327 hsa-miR-486-5p hsa-miR-4441 hsa-miR-381-3p hsa-miR-5010-5p hsa-miR-22-5p hsa-miR-711 hsa-miR-143-3p hsa-miR-4647 hsa-miR-196a-5p hsa-miR-658 hsa-miR-887-3p hsa-miR-4425 hsa-miR-142-3p hsa-miR-30e-3p hsa-miR-6090
hsa-miR-6129 hsa-miR-520d-3p hsa-miR-6083 hsa-miR-6073 hsa-miR-1229-3p hsa-miR-208b-3p hsa-miR-208a-3p hsa-let-7d-3p hsa-miR-4787-5p hsa-miR-221-5p hsa-miR-3609 hsa-miR-136-5p hsa-miR-4314 hsa-miR-648 hsa-miR-30c-1-3p hsa-miR-4299 hsa-miR-29c-5p hsa-miR-3150b-3p hsa-miR-617 hsa-miR-520a-3p hsa-miR-3127-5p hsa-miR-215-5p hsa-miR-4632-5p hsa-miR-4502 hsa-miR-363-3p
hsa-miR-6511b-5p hsa-miR-628-5p hsa-miR-2278 hsa-miR-32-3p hsa-miR-1276 hsa-miR-3125 hsa-miR-199b-5p hsa-miR-1185-1-3p hsa-miR-6716-3p hsa-miR-513a-5p hsa-miR-4487 hsa-miR-145-5p hsa-miR-4294 hsa-miR-3198 hsa-miR-98-5p hsa-miR-3713 hsa-miR-508-5p hsa-miR-6718-5p hsa-miR-4738-3p hsa-miR-211-5p hsa-miR-365a-5p hsa-miR-4307 hsa-miR-335-3p hsa-miR-1469 hsa-miR-3194-5p
hsa-miR-4436a hsa-miR-4758-5p hsa-miR-4665-3p hsa-miR-4739 hsa-miR-3196 hsa-miR-5696 hsa-miR-4640-5p hsa-miR-4534 hsa-miR-3605-5p hsa-miR-675-3p hsa-miR-3692-5p hsa-miR-5007-5p hsa-miR-5571-5p hsa-miR-532-5p hsa-miR-422a hsa-miR-424-5p hsa-miR-4513 hsa-miR-512-3p hsa-miR-125b-5p hsa-miR-24-3p hsa-miR-107 hsa-miR-378c hsa-miR-4539 hsa-miR-574-3p hsa-miR-708-5p
hsa-miR-4682 hsa-miR-3620-5p hsa-miR-26b-5p hsa-miR-933 hsa-miR-4494 hsa-miR-4642 hsa-miR-4323 hsa-miR-3176 hsa-miR-3620-3p hsa-miR-125b-1-3p hsa-miR-5003-5p hsa-miR-149-3p hsa-miR-339-3p hsa-miR-718 hsa-miR-572 hsa-miR-1246 hsa-miR-1249-3p hsa-miR-30b-3p hsa-miR-498-5p hsa-miR-6511a-5p hsa-miR-4711-5p hsa-miR-33b-3p hsa-miR-151b hsa-miR-4706 hsa-miR-126-5p
hsa-miR-5088-5p hsa-miR-1207-5p hsa-miR-4710 hsa-miR-34b-5p hsa-miR-1261 hsa-miR-5584-5p hsa-miR-3158-5p hsa-miR-16-2-3p hsa-miR-195-5p hsa-miR-3976 hsa-miR-4749-5p hsa-miR-99b-3p hsa-miR-122-5p hsa-miR-3923 hsa-miR-193a-5p hsa-miR-3185 hsa-miR-1295b-3p hsa-miR-4484 hsa-miR-4660 hsa-miR-6086 hsa-miR-4697-3p hsa-miR-1323 hsa-miR-370-3p hsa-miR-98-3p hsa-miR-3174
hsa-miR-4716-5p hsa-miR-4687-3p hsa-miR-144-3p hsa-miR-378d hsa-miR-1915-5p hsa-miR-4257 hsa-miR-324-5p hsa-miR-4315 hsa-miR-29b-3p hsa-miR-4463 hsa-miR-3188 hsa-miR-4298 hsa-miR-365b-5p hsa-miR-362-3p hsa-miR-4667-5p hsa-miR-204-5p hsa-miR-500b-5p hsa-miR-6127 hsa-miR-30a-5p hsa-miR-4281 hsa-miR-4763-5p hsa-miR-4711-3p hsa-miR-5580-3p hsa-miR-4763-3p hsa-miR-4442
hsa-miR-4701-3p hsa-miR-4800-5p hsa-miR-4251 hsa-miR-4304 hsa-miR-154-5p hsa-miR-6074 hsa-miR-502-3p hsa-miR-563 hsa-miR-150-3p hsa-miR-184 hsa-miR-19a-3p hsa-miR-125a-5p hsa-miR-564 hsa-miR-3617-3p hsa-miR-500a-3p hsa-miR-376c-3p hsa-miR-1226-5p hsa-miR-939-5p hsa-miR-4728-5p hsa-miR-5003-3p hsa-miR-185-5p hsa-miR-145-3p hsa-miR-181b-5p hsa-miR-623 hsa-miR-1181
hsa-miR-198 hsa-miR-135a-5p hsa-miR-4672 hsa-miR-378i hsa-miR-877-5p hsa-miR-5196-5p hsa-miR-4253 hsa-miR-4472 hsa-miR-3925-5p hsa-miR-4505 hsa-miR-892b hsa-miR-374b-5p hsa-miR-557 hsa-miR-26a-5p hsa-miR-3622a-5p hsa-miR-210-3p hsa-miR-5787 hsa-miR-3679-3p hsa-miR-3148
